Organism: Homo sapiens
Source: Harmonizome dataset GeneSigDB Published Gene Signatures
Set type: PubMedID
Association: gene-PubMedID associations by PubMedID of publication reporting gene signature
Measurement: association by data aggregation

Genes (24):
A2M APOD C4A CARTPT CPE DBH DHCR24 DHCR7 FDPS GSTM2 HBB HBD IGF2 IGFBP6 IGHM IGKC IGLJ3 KCNK3 NRGN PENK SPRY2 TH TUBGCP2 TXNIP

Set: 14767469-Table3
Study: PMID:14767469
Link: http://genesigdb.org/genesigdb/signaturedetail.jsp?signatureId=14767469-Table3
